GO term: formaldehyde dehydrogenase (NAD+) activity
Species: Mus musculus
Database: Gene Ontology annotations
Description: Catalysis of the reaction: formaldehyde + H2O + NAD+ = formate + 2 H+ + NADH.
Identifier: GO:0018467
Synonyms: glutathione-independent formaldehyde dehydrogenase activity
Parent terms: is a aldehyde dehydrogenase (NAD+) activity
Aspect: molecular function
Evidence codes: IEA electronic annotation; ISO sequence orthology; ISS sequence or structural similarity

Genes annotated directly (3):
- Adh5 (alcohol dehydrogenase 5 (class III), chi polypeptide): enables, IEA; ISO
- Aldh2 (aldehyde dehydrogenase 2, mitochondrial): enables, IEA
- Aldh9a1 (aldehyde dehydrogenase 9, subfamily A1): enables, IEA; ISS; ISO
